# calcium ion transport (GO:0006816)

Organism: Mus musculus
Source: miEAA, GO Annotations indirect mature

microRNAs (193):
mmu-miR-466i-5p mmu-miR-758-3p mmu-miR-1264-3p mmu-miR-1961 mmu-miR-3073a-3p mmu-miR-466o-5p mmu-miR-148a-3p mmu-miR-17-5p mmu-miR-466e-5p mmu-miR-298-5p mmu-miR-149-5p mmu-miR-26a-5p mmu-miR-216b-5p mmu-miR-148b-3p mmu-miR-669h-3p mmu-miR-3074-5p mmu-miR-190a-5p mmu-miR-3083-5p mmu-miR-301b-3p mmu-miR-203-3p mmu-miR-30e-5p mmu-miR-669m-3p mmu-miR-499-5p mmu-miR-3074-2-3p mmu-miR-297b-3p
mmu-miR-129-1-3p mmu-miR-5104 mmu-miR-3085-3p mmu-miR-466b-5p mmu-miR-7a-2-3p mmu-miR-34b-5p mmu-miR-466l-5p mmu-miR-712-5p mmu-miR-301a-3p mmu-miR-466h-5p mmu-miR-511-3p mmu-miR-3473a mmu-miR-669j mmu-miR-15a-5p mmu-miR-181d-5p mmu-miR-466c-5p mmu-miR-3064-5p mmu-miR-592-5p mmu-miR-543-3p mmu-miR-340-5p mmu-miR-134-5p mmu-miR-3094-5p mmu-miR-181c-5p mmu-miR-687 mmu-miR-2136
mmu-miR-10b-5p mmu-miR-466q mmu-miR-466i-3p mmu-miR-19a-3p mmu-miR-155-5p mmu-miR-875-3p mmu-miR-669i mmu-miR-664-3p mmu-miR-466n-3p mmu-miR-369-3p mmu-miR-343 mmu-miR-218-5p mmu-miR-339-5p mmu-miR-122-5p mmu-miR-669k-3p mmu-miR-19b-3p mmu-miR-152-3p mmu-miR-669a-5p mmu-miR-5125 mmu-miR-1897-5p mmu-miR-219a-5p mmu-miR-675-3p mmu-miR-466a-3p mmu-miR-410-3p mmu-miR-297c-5p
mmu-miR-544-5p mmu-miR-129-2-3p mmu-miR-466e-3p mmu-let-7d-5p mmu-miR-466l-3p mmu-miR-150-5p mmu-miR-9-5p mmu-miR-3110-5p mmu-miR-297b-5p mmu-let-7c-5p mmu-miR-5127 mmu-miR-362-5p mmu-miR-3071-5p mmu-miR-5121 mmu-miR-3089-5p mmu-let-7b-5p mmu-miR-1943-5p mmu-miR-669b-5p mmu-miR-344d-3p mmu-miR-384-3p mmu-miR-3103-3p mmu-miR-1896 mmu-miR-146b-5p mmu-miR-466n-5p mmu-miR-760-5p
mmu-let-7i-5p mmu-let-7a-5p mmu-miR-5135 mmu-miR-541-5p mmu-miR-128-3p mmu-miR-136-5p mmu-miR-669l-5p mmu-miR-686 mmu-miR-466p-5p mmu-miR-466d-3p mmu-miR-124-3p mmu-miR-344e-3p mmu-miR-425-5p mmu-miR-153-3p mmu-miR-5101 mmu-miR-10a-5p mmu-miR-3473b mmu-miR-450b-5p mmu-miR-876-5p mmu-miR-329-3p mmu-miR-669c-3p mmu-miR-3065-5p mmu-miR-7a-1-3p mmu-miR-692 mmu-let-7e-5p
mmu-miR-181b-5p mmu-miR-362-3p mmu-miR-3473c mmu-miR-466m-5p mmu-miR-451a mmu-miR-466m-3p mmu-miR-669f-3p mmu-miR-672-3p mmu-miR-691 mmu-miR-1981-5p mmu-miR-706 mmu-miR-204-5p mmu-miR-188-5p mmu-miR-1199-5p mmu-miR-669m-5p mmu-miR-669p-5p mmu-miR-98-5p mmu-miR-320-3p mmu-miR-205-5p mmu-miR-466k mmu-miR-466f-3p mmu-let-7f-5p mmu-miR-145a-5p mmu-miR-7b-5p mmu-miR-467f
mmu-miR-669f-5p mmu-miR-297a-5p mmu-miR-448-3p mmu-miR-764-5p mmu-miR-466o-3p mmu-miR-1958 mmu-miR-146a-5p mmu-miR-466b-3p mmu-miR-495-3p mmu-miR-882 mmu-miR-130b-3p mmu-miR-1971 mmu-miR-466d-5p mmu-miR-466c-3p mmu-miR-374b-5p mmu-miR-1195 mmu-miR-3967 mmu-miR-200a-3p mmu-miR-181a-5p mmu-miR-1b-5p mmu-let-7g-5p mmu-miR-377-3p mmu-miR-1198-5p mmu-miR-223-3p mmu-miR-194-5p
mmu-miR-1187 mmu-miR-130a-3p mmu-miR-694 mmu-miR-467g mmu-miR-24-3p mmu-miR-324-3p mmu-miR-146a-3p mmu-miR-466p-3p mmu-miR-466j mmu-miR-3057-5p mmu-miR-883b-5p mmu-miR-466a-5p mmu-miR-200b-3p mmu-miR-1942 mmu-miR-1192 mmu-miR-185-5p mmu-miR-216a-5p mmu-miR-129-5p
